# hemophagocytic lymphohistiocytosis

Organism: Danio rerio
Source: Alliance of Genome Resources disease annotations
Evidence codes: IEA electronic annotation

A lymphatic system disease that is characterized by an expansion of the monocyte-macrophage population and intense hemophagocytosis. It can occur de novo, but more often occurs in the setting of another disorder, usually an infection or a malignancy. A clinical picture of fever, hepatosplenomegaly, lymphadenopathy and peripheral pancytopenia. The morphologic hallmark of this syndrome is the phagocytosis of hematopoietic elements by morphologically normal macrophages.

Associated genes (4):
- elp1 (elongator acetyltransferase complex subunit 1): implicated via orthology, IEA based on Elp1 (Mmu)
- rab27a (RAB27A, member RAS oncogene family): implicated via orthology, IEA based on Rab27a (Mmu)
- rc3h1a (ring finger and CCCH-type domains 1a): implicated via orthology, IEA based on RC3H1 (Hsa)
- rc3h1b (ring finger and CCCH-type domains 1b): implicated via orthology, IEA based on RC3H1 (Hsa)

Further genes annotated to more specific terms (17):
- mlpha (melanophilin a)
- mlphb (melanophilin b)
- myo5aa (myosin VAa)
- myo5ab (myosin VAb)
- myo5b (myosin VB)
- prf1.1 (perforin 1.1)
- prf1.2 (perforin 1.2)
- prf1.3 (perforin 1.3)
- prf1.5 (perforin 1.5)
- prf1.6 (perforin 1.6)
- prf1.7 (perforin 1.7)
- prf1.9 (perforin 1.9)
- stx11a (syntaxin 11a)
- stx11b.1 (syntaxin 11b, tandem duplicate 1)
- stx11b.2 (syntaxin 11b, tandem duplicate 2)
- stxbp2 (syntaxin binding protein 2)
- unc13d (unc-13 homolog D (C. elegans))

Identifier: DOID:0050120
Synonyms: haemophagocytic syndrome; hemophagocytic lymphohistiocytoses; hemophagocytic syndrome; hemophagocytic syndromes; HPLH; HPS
Parent terms: is a non-Langerhans-cell histiocytosis
Child terms with annotated genes: Griscelli syndrome (6); Familial Hemophagocytic Lymphohistiocytoses (12)
